# ZNF821 (zinc finger protein 821)

Organism: Homo sapiens
Source: ChEA3 tissue library, upper GI
Content: genes co-expressed with the factor in samples of this tissue

Co-expressed genes (300):
TKTL1, RP11-119H12.4, LINC01556, HMGN1P15, TERF1P1, ZNF602P, RP11-713H12.1, LPA, EEF1B2P8, TBX22, GLYATL2, RP11-1060J15.3, P2RY10, GCSAML, AC017079.4, ZNF669, RP11-396M11.1, CTA-276O3.4, NDUFAF2, CENPP, RP11-1016B18.1, RPL18P10, RBP1, RP11-58A11.2, DGCR6L,
THUMPD2, ENO1P1, VPS28, SF3B5, PRP4K, VASH2, GPR141, MAST3, ZNF681, ADGRB2, PBX4, ZNF143, HELLS, SRSF7, NKAP, COLEC11, SELENOH, ARGFX, PIWIL2, ANKRD2, EXOC3L2, HPDL, AC113404.1, ZNF346, EIF5B,
TMEM115, NPR3, PEAK3, FANCD2OS, FAM9C, ZNF324B, ZNF292, TMSB15B, BRD9, RP11-745A24.2, SAP18, FXYD6, EIF1B, RP11-468E2.4, RPL32, PRSS48, LDOC1, RPS27P27, ZNF90P1, SNRPE, CTD-2561J22.2, SLC13A3, FAM174B, AC073551.1, RP11-256K7.1,
C20orf96, TMEM223, RIBC1, RPL36, WBP2NL, BRAFP1, MTF2, CCDC15, SRPK2, SARS2, EXOSC8, RPL21P5, AC093166.1, AHI1, TBC1D24, RPS25, ROMO1, CHST10, BIRC2, METTL2B, REDIC1, OR7E29P, LUC7L3, SLC9B1, EFCAB3,
RP11-488C13.1, SLC7A3, RBIS, RIPK2, TCEAL8, RPLP1P13, CEACAM22P, TMEM220, NKPD1, GHR, RPL35A, HMGN1P38, RPL7P50, TCF25, MED30, MRPS6, RPS27, RP11-244H3.4, ASTE1, TAF1L, ELOVL2, CAMLG, FFAR2, KIAA1549, SERF1B,
SMIM13, ADAM11, SERF1A, ATP5F1D, RPL34, RPS4XP10, RP11-374M1.9, RPL15, AMT, AC073264.10, RP11-667M19.1, SNX2, RP11-151F5.2, LCN12, EPB41L2, RP3-399J4.2, DNAJB9, NDUFB8, NAP1L3, SAFB2, RARS2, HSPD1P11, RPL30, ERI1, LMO4,
PRDX4, FAM161A, CIRBP, RPL30P4, NPIPP1, PYHIN1, FDPSP8, RAD9A, RP11-118H4.1, CXorf58, KRT10-AS1, NUDT16L1, OST4, GINS2, ACYP1, PCED1A, RP11-471L13.3, CNTN5, NFRKB, YES1P1, CALY, SPIN2A, CRMP1, RP11-295P9.2, NDUFC2,
BBS9, KHDC1L, GPR173, ENDOV, NASP, PCID2, PRPF39, RPL13A, ST13P6, LZTS1, H2AC25, DUT, RP11-490K7.4, PLAT, UBBP4, ELAPOR2, PXDN, FMC1, SAT2, IFI27L2, WDR17, TERB2, CCR6, UBE2E3, KRTCAP2,
HOXA7, RNF130, SMARCD3, MTX3, MARK2P4, TTC9C, ZNF697, COX6B1, RNF145, OR2A7, UNC119, CYB561D2, PCDH10, DDX25, KCNK12, AL132640.1, DPF1, ZNF625-ZNF20, EFCAB5, DCP1B, GPHRA, NSUN5P2, C12orf56, PTN, JAKMIP2,
CNPY4, SNRPEP5, RP11-555K12.2, PES1P2, RSRC1, TCF21, SRSF10P1, L1TD1, RABAC1, GDNF, RPL21P1, RPS20, OR6M1, ZNF430, CRELD1, PTMA, U2AF1, RP3-468K18.7, MAST1, AC005094.2, TXNDC16, PDS5B, APLP1, PRDM8, PRKCQ,
UBA52P8, NDUFS5, RPS27L, ST8SIA3, RPS19, KIF28P, MINPP1, AHSA2P, DYNLRB1, TBC1D19, GOLGA6L9, RPL30P12, CTD-2410N18.5, NLRP1, CNGB1, NME3, AL354822.1, NPIPA3, SIVA1, ACAP2, RBP4, CTD-2521M24.4, RPL36P16, MPG, HSD17B3,
TNFRSF10D, IRF9, BEX3, TM4SF20, MDK, CCDC90B, SLC29A3, PCDHB9, COX8A, RBM39, ATRX, SEPTIN14, AC005776.1, KCNH2, RPL32P29, RPS7P3, RPL18, ALPL, GLRA2, SMAD1, ARID4A, CUEDC2, PABPC1P11, CCS, RAD51AP1
